GO term: hemoglobin alpha binding
Species: Sus scrofa
Database: Gene Ontology annotations
Description: Binding to a hemoglobin alpha chain.
Identifier: GO:0031721
Parent terms: is a hemoglobin binding
Aspect: molecular function
Evidence codes: IBA biological aspect of ancestor

Genes annotated directly: enables, IBA (5):
- HBB (hemoglobin, beta)
- P04246
- HBE1 (hemoglobin subunit epsilon 1)
- A0A287BS91
- F1RII5
